Organism: Sus scrofa
Source: Gene Ontology annotations
Aspect: biological process
Evidence codes: IBA biological aspect of ancestor; IEA electronic annotation

Genes annotated directly (2):
- SDAD1 (SDA1 domain containing 1): involved in, IEA; IBA
- WDR74 (WD repeat domain 74): involved in, IEA; IBA

Genes annotated directly: involved in, IEA (16):
AFG2B, BOP1, CINP, EIF6, GTF3A, MALSU1, NOP2, NVL, PAK1IP1, PES1, RPF2, RPL26, RPL35A, RPL7, TMA16, WDR12

Genes annotated directly: involved in, IBA (14):
- PERM1 (PPARGC1 and ESRR induced regulator, muscle 1)
- RSL24D1 (ribosomal L24 domain containing 1)
- MRTO4 (MRT4 homolog, ribosome maturation factor)
- NOP16 (NOP16 nucleolar protein)
- NPM1 (nucleophosmin 1)
- EBNA1BP2 (EBNA1 binding protein 2)
- NIP7 (nucleolar pre-rRNA processing protein NIP7)
- A0A5G2QVN8
- RPL14 (ribosomal protein L14)
- LOC100739087 (60S ribosomal protein L14-like)
- A0A4X1VT12
- A0A287ATQ7
- A0A287BLX7
- SURF6 (surfeit 6)

Genes annotated directly: involved in, IBA; IEA (5):
ZNF622, RRS1, TENT4B, AFG2A, GTPBP4

Further genes annotated to more specific terms (42):
- TSR2 (TSR2 ribosome maturation factor)
- NSA2 (NSA2 ribosome biogenesis factor)
- MTG2 (mitochondrial ribosome associated GTPase 2)
- MTG1 (mitochondrial ribosome associated GTPase 1)
- FTSJ3 (FtsJ RNA 2'-O-methyltransferase 3)
- PASK (PAS domain containing serine/threonine kinase)
- BRIX1 (biogenesis of ribosomes BRX1)
- ZNHIT3 (zinc finger HIT-type containing 3)
- LAS1L (LAS1 like ribosome biogenesis factor)
- DDX54 (DEAD-box helicase 54)
- PPAN (peter pan homolog)
- GTPBP10 (GTP binding protein 10)
- RPL7L1 (ribosomal protein L7 like 1)
- MDN1 (midasin AAA ATPase 1)
- RPL7A (ribosomal protein L7a)
- TRMT112 (tRNA methyltransferase activator subunit 11-2)
- NOL9 (nucleolar protein 9)
- A0A5G2QBT0
- DDX18 (DEAD-box helicase 18)
- TUFM (Tu translation elongation factor, mitochondrial)
- MRM3 (mitochondrial rRNA methyltransferase 3)
- DDX28 (DEAD-box helicase 28)
- RCC1L (RCC1 like)
- FASTKD2 (FAST kinase domains 2)
- ARID4B (AT-rich interaction domain 4B)
- DHX30 (DExH-box helicase 30)
- URB1 (URB1 ribosome biogenesis homolog)
- RPF1 (ribosome production factor 1 homolog)
- A0A5G2QJQ4
- A0A286ZYG1
- MRM2 (mitochondrial rRNA methyltransferase 2)
- NSUN2 (NOP2/Sun RNA methyltransferase 2)
- A0A8W4FC26
- MAK16 (MAK16 homolog)
- RPL35 (ribosomal protein L35)
- ZNHIT6 (zinc finger HIT-type containing 6)
- NSUN4 (NOP2/Sun RNA methyltransferase 4)
- NDUFAB1 (NADH:ubiquinone oxidoreductase subunit AB1)
- RPL5 (ribosomal protein L5)
- A0A287B0X4
- DDX55 (DEAD-box helicase 55)
- NOP53 (NOP53 ribosome biogenesis factor)

GO term: ribosomal large subunit biogenesis
A cellular process that results in the biosynthesis of constituent macromolecules, assembly, and arrangement of constituent parts of a large ribosomal subunit; includes transport to the sites of protein synthesis.
Identifier: GO:0042273
Synonyms: ribosomal large subunit biogenesis and assembly
Parent terms: is a ribonucleoprotein complex biogenesis; part of ribosome biogenesis
Child terms with annotated genes: ribosomal large subunit assembly (26); maturation of LSU-rRNA (31)
